GO term: calcium-mediated signaling
Species: Candidozyma auris
Database: Gene Ontology annotations
Description: Any intracellular signal transduction in which the signal is passed on within the cell via calcium ions.
Identifier: GO:0019722
Synonyms: calcium ion signaling; calcium signaling; calcium signalling; calcium-mediated signalling
Parent terms: is a intracellular signaling cassette
Child terms with annotated genes: CAMKK-AMPK signaling cascade (1); calcineurin-mediated signaling (3)
Aspect: biological process
Evidence codes: IEA electronic annotation

Genes annotated directly (2):
- B9J08_001117: acts upstream of or within, IEA
- CJI97_001489: acts upstream of or within, IEA

Further genes annotated to more specific terms (4):
CNB1, B9J08_002060, B9J08_000473, CNA1
